LINC02097
Homo sapiens, Enrichr library lncHUB lncRNA Co-Expression

Set type: genes whose expression correlates most with the named gene across public RNA-seq samples
Resource: https://amp.pharm.mssm.edu/lnchub/

Genes (100):
- APC2 (APC regulator of Wnt signaling pathway 2)
- ATP1B2 (ATPase Na+/K+ transporting subunit beta 2)
- BAALC (BAALC binder of MAP3K1 and KLF4)
- BBS2 (Bardet-Biedl syndrome 2)
- C12orf76 (chromosome 12 open reading frame 76)
- CACNG7 (calcium voltage-gated channel auxiliary subunit gamma 7)
- CADM4 (cell adhesion molecule 4)
- CASTOR3P (CASTOR family member 3, pseudogene)
- CDH20 (cadherin 20)
- CERS1 (ceramide synthase 1)
- CLIP2 (CAP-Gly domain containing linker protein 2)
- COA5 (cytochrome c oxidase assembly factor 5)
- CRYAB (crystallin alpha B)
- CTNND2 (catenin delta 2)
- DCLK2 (doublecortin like kinase 2)
- DIPK1C (divergent protein kinase domain 1C)
- DNAJC18 (DnaJ heat shock protein family (Hsp40) member C18)
- DTNA (dystrobrevin alpha)
- FAM181B (family with sequence similarity 181 member B)
- FAM229B (family with sequence similarity 229 member B)
- FEZ1 (fasciculation and elongation protein zeta 1)
- FMN2 (formin 2)
- GDF1 (growth differentiation factor 1)
- GET1 (guided entry of tail-anchored proteins factor 1)
- GFAP (glial fibrillary acidic protein)
- GPM6A (glycoprotein M6A)
- GPM6B (glycoprotein M6B)
- GPR37L1 (G protein-coupled receptor 37 like 1)
- GPRC5B (G protein-coupled receptor class C group 5 member B)
- HEPACAM (hepatic and glial cell adhesion molecule)
- HEPN1 (hepatocellular carcinoma, down-regulated 1)
- HSD11B1L (hydroxysteroid 11-beta dehydrogenase 1 like)
- IL17D (interleukin 17D)
- IQCJ-SCHIP1 (IQCJ-SCHIP1 readthrough)
- IQCK (IQ motif containing K)
- JAM2 (junctional adhesion molecule 2)
- KCNJ10 (potassium inwardly rectifying channel subfamily J member 10)
- METRN (meteorin, glial cell differentiation regulator)
- MIR9-1HG (MIR9-1 host gene)
- MLC1 (modulator of VRAC current 1)
- MTSS2 (MTSS I-BAR domain containing 2)
- NDRG2 (NDRG family member 2)
- NIM1K (NIM1 serine/threonine protein kinase)
- NKAIN4 (sodium/potassium transporting ATPase interacting 4)
- NLGN1 (neuroligin 1)
- PCDHGA1 (protocadherin gamma subfamily A, 1)
- PCDHGA10 (protocadherin gamma subfamily A, 10)
- PCDHGA11 (protocadherin gamma subfamily A, 11)
- PCDHGA12 (protocadherin gamma subfamily A, 12)
- PCDHGA2 (protocadherin gamma subfamily A, 2)
- PCDHGA3 (protocadherin gamma subfamily A, 3)
- PCDHGA4 (protocadherin gamma subfamily A, 4)
- PCDHGA5 (protocadherin gamma subfamily A, 5)
- PCDHGA6 (protocadherin gamma subfamily A, 6)
- PCDHGA7 (protocadherin gamma subfamily A, 7)
- PCDHGA8 (protocadherin gamma subfamily A, 8)
- PCDHGA9 (protocadherin gamma subfamily A, 9)
- PCDHGB1 (protocadherin gamma subfamily B, 1)
- PCDHGB2 (protocadherin gamma subfamily B, 2)
- PCDHGB3 (protocadherin gamma subfamily B, 3)
- PCDHGB4 (protocadherin gamma subfamily B, 4)
- PCDHGB5 (protocadherin gamma subfamily B, 5)
- PCDHGB6 (protocadherin gamma subfamily B, 6)
- PCDHGB7 (protocadherin gamma subfamily B, 7)
- PCDHGC3 (protocadherin gamma subfamily C, 3)
- PCDHGC4 (protocadherin gamma subfamily C, 4)
- PCDHGC5 (protocadherin gamma subfamily C, 5)
- PEA15 (proliferation and apoptosis adaptor protein 15)
- PHLPP1 (PH domain and leucine rich repeat protein phosphatase 1)
- PHYHIPL (phytanoyl-CoA 2-hydroxylase interacting protein like)
- PLEKHB1 (pleckstrin homology domain containing B1)
- POU3F2 (POU class 3 homeobox 2)
- POU3F3 (POU class 3 homeobox 3)
- POU6F1 (POU class 6 homeobox 1)
- PURG (purine rich element binding protein G)
- QKI (QKI, KH domain containing RNA binding)
- RAB41 (RAB41, member RAS oncogene family)
- RASSF4 (Ras association domain family member 4)
- RFTN2 (raftlin family member 2)
- RFX4 (regulatory factor X4)
- RGMA (repulsive guidance molecule BMP co-receptor a)
- RND2 (Rho family GTPase 2)
- SCD5 (stearoyl-CoA desaturase 5)
- SCHIP1 (schwannomin interacting protein 1)
- SCRG1 (stimulator of chondrogenesis 1)
- SLC1A3 (solute carrier family 1 member 3)
- SOX6 (SRY-box transcription factor 6)
- SRI (sorcin)
- SYT11 (synaptotagmin 11)
- THRA (thyroid hormone receptor alpha)
- TMPRSS5 (transmembrane serine protease 5)
- TRIM9 (tripartite motif containing 9)
- TSC22D4 (TSC22 domain family member 4)
- TTYH1 (tweety family member 1)
- TUBB2B (tubulin beta 2B class IIb)
- UBE2D4 (ubiquitin conjugating enzyme E2 D4)
- VXN (vexin)
- WSCD1 (WSC domain sialate O sulfotransferase 1)
- ZHX3 (zinc fingers and homeoboxes 3)
- ZNF843 (zinc finger protein 843)
